# maintenance of rDNA

Organism: Dictyostelium discoideum
Source: Gene Ontology annotations
Aspect: biological process
Evidence codes: IBA biological aspect of ancestor

Any process involved in sustaining the fidelity and copy number of rDNA repeats.

Genes annotated directly (2):
- DDB_G0278431 (hypothetical protein): involved in, IBA
- DDB_G0295735 (transmembrane protein): involved in, IBA

Identifier: GO:0043007
Synonyms: rDNA maintenance; ribosomal DNA maintenance
Parent terms: is a maintenance of DNA repeat elements
